# ZSCAN16 (zinc finger and SCAN domain containing 16)

Organism: Homo sapiens
Source: ChEA3 tissue library, retina
Content: genes co-expressed with the factor in samples of this tissue

Co-expressed genes (300):
CCT6A2P, THUMPD2, ZNF184, WDCP, YAE1, CREB3L4, ZSCAN12, CCNJ, TAF11, EIF3EP1, GPR19, SHLD3, NVL, GCFC2, BCL11A, MRPS31, AC011290.5, DHX15, ZSCAN9, ZSCAN12P1, ZNF138, RFXAP, NSUN6, ZKSCAN4, ZNF670,
MTF2, PGBD1, KIAA1586, ZSCAN23, TRMT61B, NDUFAF7, SMARCAD1, RP4-635E18.9, GPHRB, PHOSPHO2, DHX9, MRPS31P4, ZNF732, INSM2, DYNLT2, TPR, LDAH, ARL5B, CPSF3, DHX57, KLHL23, CCDC138, ZFP69, SLC29A3, TET3,
PBRM1, RAB39A, PTBP2, KDM1A, PCDHA2, SAAL1, TGFBR1, PCDHA1, TAF1A, EXOSC9, E2F6, SLC10A4, PSPC1, ZBTB26, FSAF1, RIOK1, SPAST, CCT6A3P, AC069282.6, ZNF669, PHF14, CDH12P2, PIGF, HDAC2, VCPKMT,
ZBTB39, ABCA11P, MSH2, TEX15, DUSP12, SUV39H2, TCERG1, AADAT, ELOCP19, KCTD3, CCDC112, CD207, ODR4, ADGRA3, NSL1, IQCB1, C10orf105, TADA1, ENAH, PUM2, LBR, MED30, FRAT1, KCNT2, ZNF33B,
ANKRD18EP, CYP2R1, MYCL, ASTE1, RP9, DEUP1, CAVIN4, TMEM170B, AC006042.8, CLXN, FANCL, PDE7A, SRSF3, KCNS2, STRADB, MSH6, SINHCAF, RBM8A, NAA16, PMS1, PRP4K, TAF5, BPHL, AC083862.6, OSGEPL1,
PPWD1, PCDHA3, PLCL2, PCDHA5, NUP133, ZKSCAN8P1, RP11-366M4.11, WDR33, PUS3, MTERF3, WDR75, PCDHA8, HNRNPLL, HSF2, HNRNPR, ACP1, SMARCA5, CCNT2, HNRNPU, RP11-611L7.2, TAS2R14, PRTFDC1, DDX59, TPRKB, ZNF691,
ZHX1-C8orf76, RPSAP41, TAL2, COX11P1, RAMACL, DNAAF2, AASDHPPT, TMEM218, TIPRL, CCDC60, ZBTB12, XPO5, TRIT1, BEND4, LRRC40, ZNF322, MED7, MSTO2P, SETDB1, EZH2, ZKSCAN7, NRARP, NFYA, ANKRD49, H3-3A,
FAM217A, AF131215.1, ACMSD, FUBP1, XRCC5, YEATS4, MPRIPP1, UHRF2, ZNF195, TRMT10A, LYSMD1, METTL18, CRACD, AC024937.6, ING3, ZNF678, PPIEL, AC007256.5, CHD1, SVBP, BUD13, LCOR, ZNF354A, SNAPC3, KRT18P6,
DCP2, CBX3, SUPT20H, ZNF3, ZNF107, HINT1P2, PPOX, DUTP6, TUBA5P, POLB, ACVR2B, RP11-168A11.4, RP4-777O23.3, HNRNPA1L2, DHX36, ACBD6, ZNF454, DYNLT2B, RP11-278C7.1, RP11-573M3.3, RP11-488L18.4, SPATA31H1, LRRC70, N4BP2, NEK3,
PAPOLG, CDC23, NCBP2, RCOR3, TMEFF1, FOXN2, SPATA46, CCNE2, SEMA6C, LSM6, PCDHB15, SRSF10, NEUROG1, PURG, ZMYM2, TAS2R20, SP3, FAM117B, CEP170, RPS4XP16, SMC3, ZNF602P, MTX3, USP49, AC092835.2,
AGER, INTS7, EDRF1, SRSF7, EFCAB7, ITGB3BP, ANAPC4, NUDT5, SLC44A5, ZBED8L, ERCC8, ETAA1, HES6, PAQR3, IMMP1L, KRT18P63, SLC10A7, TSTD2, HAUS1P3, U2SURP, NT5C3A, ZNF22, DEK, POLR2B, CLK2,
MPHOSPH10, CIBAR1, RP11-777F6.3, TRIM60P18, SEPSECS, PPP2R3C, TRIM24, SYK, RP11-746P2.3, CNTRL, RBM45, PELI1, RP3-382I10.7, RP11-529F4.1, HMGB1, AURKAP1, SEPHS1, NFXL1, TAF1B, HLA-Z, BICD1, MISFA, MASP2, ZNF140, CD27
